Organism: Homo sapiens
Source: miEAA, miRTarBase mature

microRNAs (1):
- hsa-miR-7-5p

microRNA set: PCED1B
